Organism: Xenopus laevis
Source: Alliance of Genome Resources disease annotations
Evidence codes: IEA electronic annotation

Associated genes (1):
- tctn2.L (tectonic family member 2 L homeolog): implicated via orthology, IEA based on TCTN2 (Hsa)

Disease: Joubert syndrome 24
A Joubert syndrome characterized by delayed psychomotor development and molar tooth sign on brain MRI that has material basis in homozygous mutation in the TCTN2 gene on chromosome 12q24.
Identifier: DOID:0110993
Synonyms: JBTS24
Parent terms: is a Joubert syndrome
